# 4-hydroxysphinganine ceramide fatty acyl 2-hydroxylase activity

Organism: Macaca mulatta
Source: Gene Ontology annotations
Aspect: molecular function
Evidence codes: IEA electronic annotation

Catalysis of the reaction: an N-(1,2 saturated acyl)-(4R)-hydroxysphinganine + 2 Fe(II)-[cytochrome b5] + 2 H+ + O2 = an N-(2R-hydroxyacyl)-4R-hydroxysphinganine + 2 Fe(III)-[cytochrome b5] + H2O.

Genes annotated directly (1):
- FA2H (fatty acid 2-hydroxylase): enables, IEA

Identifier: GO:0120521
Parent terms: is a fatty acid 2-hydroxylase activity
